GO term: positive regulation of tight junction disassembly
Species: Macaca mulatta
Database: Gene Ontology annotations
Description: Any process that activates or increases the frequency, rate or extent of tight junction disassembly.
Identifier: GO:1905075
Synonyms: positive regulation of occluding cell junction disassembly; positive regulation of occluding junction disassembly; up regulation of occluding cell junction disassembly; up regulation of tight junction disassembly; up-regulation of occluding cell junction disassembly; up-regulation of tight junction disassembly
Parent terms: is a positive regulation of cellular component organization; is a regulation of tight junction disassembly
Regulates: positively regulates tight junction disassembly
Aspect: biological process
Evidence codes: IEA electronic annotation

Genes annotated directly (2):
- TGFB3 (transforming growth factor beta 3): involved in, IEA
- TGFBR1 (transforming growth factor beta receptor 1): involved in, IEA
